Organism: Rattus norvegicus
Source: Gene Ontology annotations
Aspect: biological process
Evidence codes: ISO sequence orthology

Genes annotated directly (1):
- Apc (APC regulator of WNT signaling pathway): acts upstream of or within, ISO

Further genes annotated to more specific terms (2):
Rspo2, Tnfrsf11b

GO term: negative regulation of odontogenesis
Any process that stops, prevents, or reduces the frequency, rate or extent of the formation and development of a tooth or teeth.
Identifier: GO:0042483
Synonyms: down regulation of odontogenesis; down-regulation of odontogenesis; downregulation of odontogenesis; negative regulation of tooth development
Parent terms: is a regulation of odontogenesis; is a negative regulation of animal organ morphogenesis
Regulates: negatively regulates odontogenesis
Child terms with annotated genes: negative regulation of odontogenesis of dentin-containing tooth (2)
